Organism: Macaca mulatta
Source: Gene Ontology annotations
Aspect: molecular function
Evidence codes: IBA biological aspect of ancestor

Genes annotated directly (2):
- SLC35A2 (solute carrier family 35 member A2): enables, IBA
- SLC35A3 (solute carrier family 35 member A3): enables, IBA

GO term: UDP-galactose transmembrane transporter activity
Enables the transfer of a UDP-galactose from one side of a membrane to the other. UDP-galactose is a substance composed of galactose in glycosidic linkage with uridine diphosphate.
Identifier: GO:0005459
Parent terms: is a pyrimidine nucleotide-sugar transmembrane transporter activity
